# tRNA threonylcarbamoyladenosine modification

Organism: Xenopus laevis
Source: Gene Ontology annotations
Aspect: biological process
Evidence codes: IEA electronic annotation; ISS sequence or structural similarity

The attachment of a carbonyl group and a threonine to the amino group of the adenine residue immediately 3' of the anticodon, in tRNAs that decode ANN codons (where N is any base).

Genes annotated directly (2):
- osgep.L (O-sialoglycoprotein endopeptidase L homeolog): acts upstream of or within, IEA; ISS
- osgepl1.L (O-sialoglycoprotein endopeptidase-like 1 L homeolog): acts upstream of or within, IEA

Identifier: GO:0002949
Synonyms: t6A biosynthesis; t6A biosynthetic process; t6A tRNA modification; threonylcarbamoyladenosine anabolism; threonylcarbamoyladenosine biosynthesis; threonylcarbamoyladenosine biosynthetic process
Parent terms: is a tRNA modification
